# maintenance of rDNA

Organism: Rattus norvegicus
Source: Gene Ontology annotations
Aspect: biological process
Evidence codes: ISO sequence orthology

Any process involved in sustaining the fidelity and copy number of rDNA repeats.

Genes annotated directly (1):
- Zmpste24 (zinc metallopeptidase STE24): acts upstream of or within, ISO

Identifier: GO:0043007
Synonyms: rDNA maintenance; ribosomal DNA maintenance
Parent terms: is a maintenance of DNA repeat elements
